Gene list: FBXL14
Species: Homo sapiens
Database: Enrichr library BioPlex 2017
Set type: proteins that physically interact with the named protein or belong to its complex
Resource: http://bioplex.hms.harvard.edu/

Genes (20):
AAGAB, COPS2, COPS3, COPS6, COPS7A, CRYZL1, CUL1, DAAM1, DICER1, FSTL1, GNB2, GPS1, ITPR1, PPM1A, PPP1R21, SEC11C, SKP1, SPCS2, SUGT1, TTC9C
